Organism: Mus musculus
Source: miEAA, GO Annotations indirect mature

microRNAs (2):
mmu-miR-3095-3p, mmu-miR-881-3p

microRNA set: regulation of B cell receptor signaling pathway (GO:0050855)
